microRNA set: Uvrag
Species: Mus musculus
Database: miEAA, miRTarBase mature

microRNAs (5):
mmu-miR-5125 mmu-miR-351-5p mmu-miR-125a-5p mmu-miR-346-5p mmu-miR-3110-5p
